# Micropenis

Organism: Homo sapiens
Source: Harmonizome dataset DisGeNET Gene-Disease Associations
Set type: disease
Association: gene-disease associations curated from genetic association studies
Measurement: genetic association by data aggregation from genome-wide association and other genetic association studies

Abnormally small penis. At birth, the normal penis is about 3 cm (stretched length from pubic tubercle to tip of penis) with micropenis less than 2.0-2.5 cm. (Human Phenotype Ontology, HP_0000054)

Genes (30):
BRD2, CYP17A1, AHRR, HSD17B3, NR1I2, NR5A1, CHD7, SLC52A2, FGF8, PAPPA2, MECP2, SOX2, ARL6, MAMLD1, EBF3, AHR, DHH, SRD5A2, ATRX, KIF1A, GH1, KISS1R, PROKR2, AR, CELSR2,
F2R, FGFR1, IGF1, GNRHR, TFAP2A

Link: https://www.disgenet.org/browser/0/1/0/C4551492
